protein N-terminal-serine acetyltransferase activity
Candida dubliniensis CD36, Gene Ontology annotations

Catalysis of the reaction: acetyl-CoA + N-terminal L-seryl-[protein] = CoA + H+ + N-terminal Nalpha-acetyl-L-seryl-[protein].

Identifier: GO:1990189
Synonyms: peptide-serine-alpha-N-acetyltransferase activity
Parent terms: is a protein-N-terminal amino-acid acetyltransferase activity
Aspect: molecular function
Evidence codes: IEA electronic annotation

Genes annotated directly (1):
- CD36_35294 (peptide alpha-N-acetyltransferase complex A subunit): enables, IEA
